microRNA set: Retinal Neovascularization
Species: Homo sapiens
Database: miEAA, MNDR precursor

microRNAs (141):
hsa-mir-16-1 hsa-mir-1302-6 hsa-mir-138-1 hsa-mir-218-2 hsa-mir-92a-1 hsa-mir-125b-1 hsa-mir-514a-1 hsa-mir-1-1 hsa-mir-329-1 hsa-mir-103b-2 hsa-mir-9-2 hsa-mir-512-1 hsa-mir-516b-1 hsa-mir-7-3 hsa-mir-7-1 hsa-mir-105-1 hsa-mir-181b-2 hsa-mir-320b-1 hsa-mir-1302-1 hsa-mir-103a-1 hsa-mir-103b-1 hsa-let-7f-1 hsa-mir-320b-2 hsa-mir-194-2 hsa-mir-196a-2
hsa-mir-664a hsa-mir-128-1 hsa-mir-550b-2 hsa-mir-1-2 hsa-mir-512-2 hsa-mir-509-3 hsa-mir-1233-1 hsa-mir-518a-2 hsa-mir-19b-2 hsa-mir-548a-3 hsa-mir-7-2 hsa-mir-519a-2 hsa-mir-3179-3 hsa-mir-516a-2 hsa-mir-941-1 hsa-mir-548a-1 hsa-mir-3130-1 hsa-mir-3179-2 hsa-mir-486-1 hsa-mir-519a-1 hsa-mir-153-1 hsa-mir-526a-2 hsa-mir-320c-2 hsa-mir-129-2 hsa-mir-518a-1
hsa-mir-133a-2 hsa-mir-450a-2 hsa-mir-329-2 hsa-mir-509-2 hsa-mir-30c-2 hsa-mir-378d-1 hsa-let-7a-1 hsa-mir-125b-2 hsa-mir-1972-1 hsa-mir-194-1 hsa-mir-1302-4 hsa-mir-1302-2 hsa-mir-101-2 hsa-mir-9-1 hsa-mir-3179-1 hsa-mir-1233-2 hsa-mir-513a-1 hsa-mir-378d-2 hsa-mir-3130-2 hsa-mir-515-1 hsa-mir-124-3 hsa-mir-19b-1 hsa-mir-1302-7 hsa-mir-521-2 hsa-mir-371a
hsa-mir-9-3 hsa-mir-105-2 hsa-let-7f-2 hsa-mir-514a-2 hsa-mir-516b-2 hsa-mir-101-1 hsa-mir-548d-1 hsa-mir-515-2 hsa-mir-509-1 hsa-mir-521-1 hsa-mir-513a-2 hsa-mir-103a-2 hsa-mir-526a-1 hsa-mir-450a-1 hsa-mir-199a-2 hsa-mir-550b-1 hsa-mir-153-2 hsa-mir-550a-3 hsa-mir-181a-1 hsa-mir-128-2 hsa-mir-376a-2 hsa-mir-196a-1 hsa-mir-663a hsa-mir-550a-1 hsa-mir-135a-1
hsa-mir-181b-1 hsa-let-7a-3 hsa-mir-26a-1 hsa-mir-548d-2 hsa-mir-550a-2 hsa-mir-124-1 hsa-mir-129-1 hsa-mir-203a hsa-mir-135a-2 hsa-mir-92a-2 hsa-mir-1302-3 hsa-mir-1285-1 hsa-mir-320d-1 hsa-mir-124-2 hsa-mir-1302-8 hsa-mir-941-4 hsa-mir-181a-2 hsa-mir-1302-5 hsa-mir-24-1 hsa-let-7a-2 hsa-mir-516a-1 hsa-mir-30c-1 hsa-mir-133a-1 hsa-mir-376a-1 hsa-mir-1184-1
hsa-mir-138-2 hsa-mir-24-2 hsa-mir-218-1 hsa-mir-16-2 hsa-mir-320c-1 hsa-mir-320d-2 hsa-mir-941-3 hsa-mir-451a hsa-mir-29b-1 hsa-mir-1285-2 hsa-mir-151a hsa-mir-29b-2 hsa-mir-548a-2 hsa-mir-26a-2 hsa-mir-199a-1 hsa-mir-514a-3
